negative regulation of striated muscle cell differentiation
Mus musculus, Gene Ontology annotations

Any process that stops, prevents, or reduces the frequency, rate or extent of striated muscle cell differentiation.

Identifier: GO:0051154
Synonyms: down regulation of striated muscle cell differentiation; down-regulation of striated muscle cell differentiation; downregulation of striated muscle cell differentiation
Parent terms: is a negative regulation of muscle cell differentiation; is a regulation of striated muscle cell differentiation
Regulates: negatively regulates striated muscle cell differentiation
Child terms with annotated genes: negative regulation of myotube differentiation (17); negative regulation of cell growth involved in cardiac muscle cell development (16); negative regulation of cardiac muscle cell differentiation (9)
Aspect: biological process
Evidence codes: IDA direct assay; IGI genetic interaction

Genes annotated directly (3):
- Ybx1 (Y box protein 1): acts upstream of or within, IDA PMID:20004191
- Ezh2 (enhancer of zeste 2 polycomb repressive complex 2 subunit): acts upstream of or within, IDA PMID:15520282
- Msx1 (msh homeobox 1): acts upstream of or within, IDA PMID:20004191; IGI with Ybx1 PMID:20004191

Further genes annotated to more specific terms (42):
Notch1 Xbp1 Ccnd2 Hdac3 Ctdp1 Rgs2 Frs2 Hdac5 Dll1 Daxx Smad4 Bmp2 Tomm70a Pi16 Cav3 Foxp1 Hdac4 Csf1r Rbm10 Fzd7 Zfp418 Ppara Ankrd2 Dkk1 G6pdx
Bdnf Sox6 Pak1 Trim72 Nkx2-5 Ccn3 Tmem119 G6pd2 Akap1 Bhlha15 Yy1 Rgs4 Rpl3l Myocd Bhlhe41 Plpp7 Gsk3a
